Organism: Mus musculus
Source: Alliance of Genome Resources disease annotations
Evidence codes: IEA electronic annotation; TAS traceable author statement

Associated genes (3):
- Clcn3 (chloride channel, voltage-sensitive 3): implicated via orthology, IEA based on GEF1 (Sce)
- Clcn4 (chloride channel, voltage-sensitive 4): implicated via orthology, IEA based on GEF1 (Sce)
- Clcn5 (chloride channel, voltage-sensitive 5): implicated, TAS (Clcn5<tm1Gug>) PMID:11115837; TAS (Clcn5<tm1Tjj>) PMID:11099045 | implicated via orthology, IEA based on GEF1 (Sce)

Further genes annotated to more specific terms (1):
- Ocrl (OCRL, inositol polyphosphate-5-phosphatase)

Disease: Dent disease
A renal tubular transport disease that is characterized by tubular proteinuria, hypercalciuria, calcium nephrolithiasis, nephrocalcinosis and chronic kidney failure.
Identifier: DOID:0050699
Synonyms: Dent's disease; X-linked hypercalciuric nephrocalcinosis
Parent terms: is a X-linked recessive disease; is a renal tubular transport disease; is a nephrolithiasis
Child terms with annotated genes: Dent disease 1 (1); Dent disease 2 (1); low molecular weight proteinuria with hypercalciuric nephrocalcinosis (3)
